nucleotide transmembrane transporter activity
Drosophila melanogaster, Gene Ontology annotations

Enables the transfer of a nucleotide, any compound consisting of a nucleoside that is esterified with (ortho)phosphate, from one side of a membrane to the other.

Identifier: GO:0015215
Parent terms: is a organophosphate ester transmembrane transporter activity; is a nucleobase-containing compound transmembrane transporter activity
Child terms with annotated genes: purine nucleotide transmembrane transporter activity (9); pyrimidine nucleotide transmembrane transporter activity (1); FAD transmembrane transporter activity (2); FMN transmembrane transporter activity (1)
Aspect: molecular function
Evidence codes: IEA electronic annotation

Genes annotated directly (1):
- CG8026 (uncharacterized protein): enables, IEA

Further genes annotated to more specific terms (10):
- Rim2 (Replication in mitochondria 2)
- SCaMC (Short Calcium-binding Mitochondrial Carrier)
- Papst2 (PAPS transporter 2)
- w (white)
- sll (slalom)
- Ant2 (Adenine nucleotide translocase 2)
- PMP34 (Peroxisomal Membrane Protein 34)
- sesB (stress-sensitive B)
- CNT2 (Concentrative nucleoside transporter 2)
- CG7943 (uncharacterized protein)
